GO term: gap junction assembly
Species: Bos taurus
Database: Gene Ontology annotations
Description: Assembly of gap junctions, which are found in most animal tissues, and serve as direct connections between the cytoplasms of adjacent cells. They provide open channels through the plasma membrane, allowing ions and small molecules (less than approximately a thousand daltons) to diffuse freely between neighboring cells, but preventing the passage of proteins and nucleic acids.
Identifier: GO:0016264
Parent terms: is a cell-cell junction assembly
Aspect: biological process
Evidence codes: IBA biological aspect of ancestor; IEA electronic annotation

Genes annotated directly (4):
- GJA5 (gap junction protein alpha 5): involved in, IEA
- GJB6 (gap junction protein beta 6): involved in, IEA
- GJB2 (gap junction protein beta 2): involved in, IBA; IEA
- GJC1 (gap junction protein gamma 1): involved in, IEA
